Organism: Macaca mulatta
Source: Gene Ontology annotations
Aspect: biological process
Evidence codes: IEA electronic annotation

Genes annotated directly (3):
- NRP2 (neuropilin 2): involved in, IEA
- SIX1 (SIX homeobox 1): involved in, IEA
- SIX4 (SIX homeobox 4): involved in, IEA

GO term: trigeminal ganglion development
The process whose specific outcome is the progression of a trigeminal ganglion over time, from its formation to the mature structure.
Identifier: GO:0061551
Parent terms: is a cranial ganglion development
